Organism: Homo sapiens
Source: ChEA3 tissue library, ovary
Content: genes co-expressed with the factor in samples of this tissue

Co-expressed genes (300):
IQCB1, MAIP1, YIPF5, VN1R108P, ALG5, RP11-146N23.1, IFTAP, CFAP144, OR7E105P, RARS2, MORN2, RPL7P37, RP11-530A18.1, RP11-154P18.2, RP11-451O13.1, PTGES3P4, CSTF3, CFAP53, CWC22, RPL21P43, SLC6A4, AC007325.3, AC023491.1, TPT1P13, LRIF1,
RP11-643G16.4, EIF2B3, RP11-2J18.1, RAD17P1, ANXA2P1, OR5J1P, RPS3AP24, AC092646.2, KRT16P4, RP3-341D10.1, CTSL3P, LRRC37A15P, ORC3, CTC-543D15.1, RP11-14J7.7, CTD-2014N11.1, MYMK, RP11-552O4.2, ANKRA2, IFI16, RANP7, SUMO1, UCMA, RP11-478L17.1, PPIL4,
LAPTM4BP1, RP11-382N13.3, RP11-84O12.2, SRP68P2, RP11-1360M22.10, ARF4, RP11-325M4.2, RAP1AP, RPS4XP10, RPL23AP21, RP11-262D11.2, RP1-281H8.3, RPS24P6, SLX9P1, RP11-90H3.2, RP11-411B10.8, MYL12BP1, RP11-297L17.6, PSAT1P1, PSMD10, AP000925.2, TCEAL2, ARSFP1, ENPP7P6, PLS3,
BSND, RPL31P12, UBE2NP1, PHB1P8, RP11-165H4.2, AC027612.1, RP11-334A14.2, RPL21P17, LYPD8, OR56A4, ZRANB2, WWP1P1, C8orf88, GTF2A2, SYF2P2, ZNF600, RNF6, USP17L5, C8orf48, CTA-440B3.1, AC115115.4, OR13E1P, THUMPD3, TREML1, LMO7,
ATP5F1AP10, FAIM, STX8, NPM1P32, RPL5P34, RPL7P38, RPL7P32, USP17L27, USP17L28, USP17L29, USP17L30, POLR2K, CDKAL1, ALG1L8P, NUCB2, CCT6P4, CCDC89, TXNDC9, CDC26, RP11-445P17.5, AC004967.7, AC090602.2, ASS1P12, MOCS2, C3orf38,
NPM1P19, RP11-363H12.1, AC092155.1, PTS, PTMAP3, CYP20A1, CTD-2311B13.10, YAE1, MOSPD1, NDUFA6, FANCL, OSTN, PA2G4P4, NT5CP1, BCAP29, UBE2D3, RP11-346J10.3, ZNF32, MTIF3, BLZF1, PCMT1, FASTKD2, PNRC2, UCHL3, CWC27,
IGLV2-34, RP11-113D6.10, EIF5AP2, ST13P15, NIFK, RP4-562J12.1, VNN3P, C5orf46, NPM1P5, WDR82P2, CACYBP, FTH1P10, GOLT1B, NPM1P8, C4orf46, MED7, ATAD1, CRNKL1, FKBP4P1, CIBAR1, VRK1, NCR2, C1D, PIGP, TRMT61B,
UFM1, KIR2DS5, COMMD6, AP000721.4, DPH6, LEPR, SRP72, AP1B1P1, RWDD3, RP11-411B10.4, AC012501.3, NUDCD2, MOXD1, UBE2V2, ALG6, NUDT10, USP17L12, CHMP2A, DNTTIP2, PRPF38A, CREM, COPS2, OBI1, RP11-568G11.4, LAMTOR3,
STRN3, RP11-536C10.10, NDUFAF4, MIER1, EXOSC8, RP4-635A23.4, GNL2, MRPL50, TAX1BP1, CH17-258A22.4, CTD-3105H18.18, TMEM126A, PALS2, STT3A, MRPS31, GTPBP8, RP11-92K2.2, RP11-864N7.2, RPS3AP49, RPAP3, AZI2, HMGB1P26, KCTD9P4, ACP1, SDHAF3,
REXO1L10P, SNAP23, ASF1A, TSPAN2, ZCCHC10, MMADHC, PSMG2, DRAM2, RBM7, COA6, STXBP3, CALM2, TXNL1, HIKESHI, UCHL5, METTL18, RINT1, SRL, KRTCAP3, NPM1P37, SEC22B, SKP1, KRT8P29, VPS29, CCL7,
MRPS10, UBE2A, VWC2L, FARSB, MB21D2, BRIX1, HIBCH, MRPL22, ST13, ASCC1, GABARAPL2, NIPA2P1, PIGK, BANF1P3, FUNDC1, VTA1, PHF6, COMMD3, PRIM2, RP11-278C7.1, RP11-2H8.3, MRPL39, GUCA1B, WARS2, PDHB,
PSMD14, VPS35, APOOL, NUP54, TMEM230, CHMP2B, GPN1, SET, GAPDHP60, LMBRD1, FPGT, OR2K2, CWC15, CCT6P2, ZNF695, LSM5, ZNF350, CPSF3, ZBTB6, DNAJA1, ORMDL1, SPA17, MOB4, MYNN, GAPDHP14

Transcription factor: FAM200B (zinc finger BED-type containing 11)
